Organism: Mus musculus
Source: Gene Ontology annotations
Aspect: biological process
Evidence codes: IBA biological aspect of ancestor; IDA direct assay; IEA electronic annotation; IGI genetic interaction; IMP mutant phenotype; ISO sequence orthology; ISS sequence or structural similarity

Genes annotated directly (10):
- Acmsd (amino carboxymuconate semialdehyde decarboxylase): involved in, IMP PMID:41389767; ISO; IEA
- Afmid (arylformamidase): acts upstream of or within, IDA PMID:15866519 | involved in, IMP PMID:15866519; IEA; IBA
- Haao (3-hydroxyanthranilate 3,4-dioxygenase): involved in, IGI with Kynu PMID:28792876; IMP PMID:28792876; IEA
- Ido1 (indoleamine 2,3-dioxygenase 1): acts upstream of or within, IDA PMID:11751753; IDA PMID:2419335 | involved in, IDA PMID:11751753; IMP PMID:25035993; IEA; IBA; 1 more
- Ido2 (indoleamine 2,3-dioxygenase 2): acts upstream of or within, IDA PMID:17499941; IMP PMID:17671174 | involved in, IEA; IBA; ISO
- Il4i1 (interleukin 4 induced 1): involved in, ISS; ISO
- Kmo (kynurenine 3-monooxygenase): involved in, IMP PMID:24189070; IMP PMID:26752518; IEA; ISO
- Kyat3 (kynurenine aminotransferase 3): involved in, IDA PMID:26661897
- Kynu (kynureninase): involved in, IMP PMID:28792876; IEA; IBA; ISO
- Tdo2 (tryptophan 2,3-dioxygenase): involved in, IMP PMID:19323847; IMP PMID:24189070; IMP PMID:25035993; IEA; 3 more

GO term: L-tryptophan catabolic process
The chemical reactions and pathways resulting in the breakdown of L-tryptophan.
Identifier: GO:0006569
Synonyms: tryptophan breakdown; tryptophan catabolism; tryptophan degradation
Parent terms: is a amino acid catabolic process; is a aromatic amino acid catabolic process; is a indole-containing compound catabolic process; is a proteinogenic amino acid catabolic process
